Organism: Sus scrofa
Source: Gene Ontology annotations
Aspect: biological process
Evidence codes: IEA electronic annotation

Genes annotated directly (1):
- RGCC (regulator of cell cycle): involved in, IEA

GO term: negative regulation of fibroblast growth factor production
Any process that decreases the rate, frequency or extent of the appearance of a fibroblast growth factor due to biosynthesis or secretion following a cellular stimulus, resulting in an increase in its intracellular or extracellular levels.
Identifier: GO:0090272
Parent terms: is a negative regulation of cytokine production; is a regulation of fibroblast growth factor production
Regulates: negatively regulates fibroblast growth factor production
